Organism: Homo sapiens
Source: Harmonizome dataset ENCODE Transcription Factor Binding Site Profiles
Set type: transcription factor binding site profile
Association: gene-transcription factor binding site profile associations by binding of transcription factor near transcription start site of gene in cell line
Measurement: transcription factor DNA-binding by ChIP-seq

Genes (1430):
A2ML1, AAAS, ABCA1, ABCA12, ABCA15P, ABCB8, ABCC11, ABCD3, ABCG2, ACP2, ACP3, ACP6, ACTRT3, ADARB1, ADGRE5, ADGRF4, ADGRG1, ADGRG6, ADGRV1, ADIPOQ, ADIRF, AFAP1, AFF1, AGAP2, AGBL5,
AGR2, AGR3, AGXT, AHCY, AHDC1, AHNAK, AHNAK2, AHRR, AHSA2P, AIF1L, AIFM1, AIMP1, AJUBA, AKAP1, ALCAM, ALDH3B2, ALG10, ALOXE3, AMOTL2, ANAPC13, ANAPC5, ANG, ANKMY2, ANKRD1, ANKRD18A,
ANKRD19P, ANKRD2, ANKRD22, ANKRD36BP2, ANKRD39, ANLN, ANO6, ANP32A, ANXA2, ANXA3, ANXA6, ANXA9, AP1G2, AP3S2, AP4B1, AP4E1, AP5M1, APAF1, APOL4, APPBP2, ARHGAP10, ARHGAP12, ARHGAP17, ARHGAP32, ARHGEF6,
ARID2, ARL14, ARL4A, ARL5B, ARL6IP6, ARNT, ARPC5, ARRDC3, ASIC3, ATAD2, ATF1, ATF2, ATF6, ATG14, ATG9B, ATIC, ATOX1, ATP2C2, ATP5MC2, ATP6V0A1, ATP6V1G1, ATR, ATRAID, ATXN1, AZI2,
B3GNT1, B3GNT3, B3GNT6, B4GALT3, BASP1, BASP1-AS1, BATF, BBS12, BCAM, BCL7C, BCL9, BCL9L, BFSP1, BHLHE40, BICDL1, BLNK, BMP5, BMS1, BNC1, BOD1, BPNT1, BRD3, BRINP3, BRIP1, BTG1,
BTG2, BZW2, C10orf67, C12orf57, C16orf95, C1QTNF6, C2CD5, C4orf36, C5orf24, C5orf34, C6orf141, C9orf43, CA12, CA14, CADPS, CALCR, CALHM2, CALHM3, CALM2, CAMK2G, CAPN8, CASD1, CASKIN2, CAST, CATSPER3,
CATSPERB, CBLB, CBLC, CBLL1, CBR3, CBX3, CCDC107, CCDC120, CCDC148, CCDC159, CCDC88A, CCDC88C, CCN2, CCN5, CCND1, CCNL1, CCNP, CCT4, CD209, CD274, CD55, CD58, CD63, CD8A, CDC37L1,
CDC40, CDC42SE1, CDCA7L, CDH26, CDH3, CDHR1, CDK12, CDK19, CDS1, CEACAM19, CEBPB, CELA2A, CELF3, CELF4, CENPF, CENPU, CEP120, CEP15, CEP63, CEP95, CETN4P, CFAP276, CFAP418, CFAP45, CFAP74,
CGN, CHAC2, CHPT1, CIB1, CIB3, CIP2A, CIPC, CITED2, CLASP1, CLCF1, CLCN4, CLDN24, CLDN4, CLDN9, CLEC2A, CLIC3, CLIC4, CLIP1, CLN3, CLSTN1, CLTA, CLTB, CMPK2, CMSS1, CMTR2,
CMYA5, CNIH1, CNIH3, CNOT2, CNOT8, CNPY1, COL18A1, COLEC12, COMMD2, COMMD7, COPS4, COPS5, COQ7, COQ8B, CORO2B, COX16, COX7C, CPAP, CPOX, CPPED1, CRCP, CRIP2, CRKL, CRNDE, CRPPA,
CRYBG2, CSPP1, CST6, CSTPP1, CT62, CTDSP1, CTF1, CTNNAL1, CTNND2, CTNS, CUEDC1, CXCL9, CYB5B, CYFIP2, CYP1B1, CYP3A43, CYP4F3, CYP51A1, CYSRT1, DAP, DCAF4, DCAF7, DCLK2, DCLRE1B, DCPH1,
DCUN1D3, DCUN1D5, DDI2, DDX39B, DDX5, DECR1, DENND1B, DENND2C, DENND5B, DEPDC1B, DHCR24, DHFR2, DIS3, DKFZP434J0226, DKK1, DLG2, DMPK, DMRT2, DNAAF5, DNAH3, DNAJB9, DNAJC5B, DNAL1, DNMBP, DOK7,
DOP1B, DPP9, DPPA2, DPY19L2P1, DSCAM-AS1, DST, DSTN, DTNA, DTNB, DTWD1, DUSP16, DUSP19, DYSF, DZIP3, EBAG9, ECH1, EEIG2, EFR3B, EHD1, EHD4, EID2, EID2B, EIF2AK3, EIF2B5, EIF3E,
EIF5A2, ELAPOR1, ELF1, ELF5, ELOVL5, EMP2, ENY2, EPB42, EPCAM, EPCIP-AS1, EPN3, EPPK1, EPS8, ERAP2, ERBB3, ERC1, ERLN, ESAM, ESR1, ESRG, ESRP1, ESRP2, ESYT3, ETFA, ETNPPL,
EVI2A, EXOC5, F7, FABP5, FAF1, FAIM, FAM114A2, FAM131A, FAM168A, FAM201A, FAM216A, FAM227B, FANCG, FANCL, FANCM, FAT2, FBP1, FBXL16, FBXL18, FBXO16, FBXO27, FEM1B, FER1L4, FERMT2, FEZF1,
FFAR2, FHIP2A, FILIP1L, FKBP2, FKBP3, FKBP4, FKBP7, FLJ42351, FLJ42393, FMC1, FMN1, FMO9P, FNDC3A, FNTB, FOS, FOSL2, FOXA1, FOXJ3, FOXK1, FOXS1, FRA10AC1, FRAS1, FREM2, FRS2, FRY,
FRYL, FSD1L, FXYD7, GABPB1, GABPB1-IT1, GADD45A, GADD45G, GALNT12, GAPDHS, GAR1, GASK1B, GBA1, GBE1, GDPD3, GDPGP1, GFER, GFM2, GIN1, GINS2, GJA3, GLG1, GLIPR1L1, GMFB, GNG10, GNG5,
GOLIM4, GOLM2, GOLPH3L, GOLT1A, GOLT1B, GPATCH4, GPN3, GPNMB, GPR107, GPR37, GPRC5A, GPX8, GRB10, GREB1, GRHL1, GRHL2, GSE1, GSN, GSPT1, GSTA4, GSTCD, GSTP1, GTF2A1, GTF3A, GTF3C5,
GTPBP8, GTSF1L, GUCA2A, H2AC11, H2AC20, H2AC21, H2AC6, H2AC7, H2BC11, H2BC21, H2BC4, H2BC7, H3C12, H3C4, H4C3, H4C8, HABP2, HACD1, HAS2, HCAR2, HDAC7, HEATR6, HES1, HGD, HIGD2A,
HIP1R, HIVEP2, HLTF, HMGA1P7, HMGA2, HMGN4, HNRNPA1L2, HNRNPA2B1, HNRNPD, HNRNPH1, HOMEZ, HOXB4, HOXC10, HOXD12, HSD17B11, HSDL2, HSPA13, HSPB1, HSPH1, HUS1, HYCC2, HYPK, ID1, IDH1, IER5L,
IFRD1, IFT46, IFT56, IFT80, IFTAP, IGFL4, IGSF3, IGSF9, IKBIP, IKBKE, IKBKG, IKZF2, IL1RN, IL22RA2, IL24, IL27, IL38, IL4R, ILF2, IMMT, IMP3, IMPA1, INF2, INHA, INO80B,
INO80B-WBP1, INO80C, INTS12, INTS14, INTS2, IQCK, IREB2, IRGQ, ISCA2, ISG20, ISL2, IST1, ITGA2, ITGAV, ITGB2, ITGB8, ITPKC, ITSN2, IVNS1ABP, IWS1, JKAMP, JPX, KAAG1, KAT2B, KBTBD2,
KCNE3, KCNG3, KCNJ13, KCNK1, KCNK15, KCNK6, KCNMB1, KCNS3, KCNV1, KDELR2, KDM3A, KDM4B, KDM7A, KEAP1, KHDC4, KIAA0319, KIAA0513, KIAA0586, KLC1, KLF6, KLHDC9, KLHL28, KLHL41, KLHL9, KLK6,
KLKB1, KMO, KMT2E, KNL1, KNOP1, KRR1, KRT18, KRT19, KRT24, KRT5, KRT7, KRT8, KRT80, KRTAP3-1, KRTAP5-10, KYAT1, L3HYPDH, LAMC1, LAMP2, LARP4, LATS1, LDAF1, LDLRAD1, LEO1, LGALS8,
LGALS8-AS1, LINC00052, LINC00111, LINC00112, LINC00273, LINC00309, LINC00313, LINC00324, LINC00469, LINC00479, LINC00862, LINC01555, LINC01588, LINC02908, LIX1L, LMNB1, LNP1, LNPEP, LOC100128361, LOC100129917, LOC100130264, LOC100130880, LOC100131496, LOC100132111, LOC100132781,
LOC100134368, LOC100287036, LOC100287944, LOC100288748, LOC100289361, LOC100379224, LOC100505795, LOC100506469, LOC100506497, LOC100506746, LOC100506844, LOC148709, LOC285629, LOC339807, LOC374443, LOC643770, LOC647323, LOC648987, LOC90246, LONRF2, LPCAT3, LRATD1, LRATD2, LRBA, LRRC8A,
LRTOMT, LSG1, LSM14A, LSMEM1, LSR, LTA4H, LUC7L2, LURAP1L, LY6D, LYPD1, LYRM1, LYRM7, LZIC, MACC1, MACROD1, MAGED2, MAL2, MALAT1, MALL, MAPK10, MARCHF10, MARCHF4, MARCHF7, MAT1A, MAX,
MAZ, MB, MB21D2, MBNL3, MC1R, MCAT, MCCC1, MCEE, MCM3, ME1, MECOM, MED13, MED23, MED25, MED28, MEIS1, MEPCE, MESP1, MESP2, MEST, METTL17, METTL2A, MFAP3, MFGE8, MGAT2,
MGP, MGST2, MICOS10, MICOS10-NBL1, MID1IP1, MIDEAS, MINDY1, MINDY3, MIOS, MIPEP, MIR141, MIR155, MIR181A2HG, MIR200C, MIR211, MIR23A, MIR23AHG, MIR24-2, MIR27A, MIR3134, MIR3150A, MIR3150B, MIR326, MIR3622A, MIR3622B,
MIR3654, MIR365A, MIR374A, MIR3935, MIR3936HG, MIR4252, MIR4257, MIR4328, MIR4423, MIR4429, MIR4472-2, MIR4492, MIR4505, MIR4513, MIR4521, MIR4648, MIR4675, MIR4692, MIR4698, MIR4708, MIR4729, MIR4738, MIR4754, MIR4761, MIR545,
MIR548AC, MIR548AD, MIR548H2, MIR548H4, MIR550A1, MIR550B1, MIR563, MIR623, MIR635, MIR759, MIR762, MIR770, MIR92B, MIR933, MIR937, MIR99B, MLF2, MLLT11, MLPH, MMP16, MNAT1, MON2, MPHOSPH10, MPV17, MRPL3,
MRPL46, MRPL48, MRPS11, MRPS14, MRPS23, MRPS31, MS4A7, MSH6, MST1P2, MSX2, MT2A, MTA3, MTAP, MTMR1, MUC1, MUC15, MUC20, MYADM, MYC, MYL12B, MYL6, MYLIP, MYNN, MYO6, MYOM1,
N4BP2L2, N4BP3, NAALADL2, NABP1, NACA4P, NADK2, NAPEPLD, NAT8B, NBEA, NBN, NBPF1, NBPF15, NCOA3, NCOA7, NDUFA9, NDUFB3, NDUFB9, NDUFS4, NDUFS7, NEAT1, NEBL, NECTIN4, NEK6, NEO1, NEU1,
NFATC4, NFE2L2, NFIB, NFKB1, NHSL1, NIM1K, NIPAL1, NIPAL2, NIPBL, NIPSNAP1, NKAPP1, NMBR, NMNAT1, NOCT, NOP14-AS1, NOP16, NOTCH2NLA, NPC2, NPR3, NR1D1, NR1D2, NR1H3, NR2F2, NR4A3, NRAS,
NRK, NSA2, NSUN3, NT5DC3, NTAN1, NUCB2, NUDCD1, NUMA1, NUP155, NUP35, NXNL2, NXT2, OBSL1, OLMALINC, OPA1, OR4K5, OR7E91P, ORAI3, ORC5, OSBPL10, OSGIN1, OSGIN2, OVOL2, OXSR1, P2RX7,
PA2G4, PA2G4P4, PABPC4L, PADI3, PAEP, PAGR1, PAICS, PANK1, PARD3B, PARD6B, PARP1, PARP2, PARP4, PART1, PATJ, PAXBP1, PC, PCBP2, PCDHA6, PCF11, PCNX4, PCOTH, PDCD2, PDE3B, PDE4D,
PDSS1, PDZD8, PDZK1, PER2, PERP, PEX13, PFKM, PGAP1, PGAP6, PGR, PHF13, PHF2, PHF21A, PHIP, PIBF1, PIGB, PIGP, PIK3C2G, PIKFYVE, PIM2, PIP4P2, PIP5K1A, PIP5KL1, PIWIL3, PKP1,
PKP2, PKP4, PLA2G2F, PLA2G4B, PLBD2, PLCB4, PLD1, PLEKHA3, PLEKHA7, PLEKHA8P1, PLEKHF2, PLEKHG2, PLK1, PLPP2, PLRG1, PLS1, PLXDC1, PLXNB2, PNPT1, POF1B, POGLUT3, POLDIP3, POLE3, POLG, POLG2,
POLR2K, POLR3B, POLR3C, POLR3E, POM121C, POP4, POT1, PPARD, PPAT, PPM1D, PPM1H, PPM1J, PPP1R13B, PPP1R3F, PPP6R1, PPP6R3, PRC1, PRELID1, PRKAB2, PRKAG2, PRKAR1B, PRLR, PRMT5, PRPF18, PRPF40A,
PRPS1, PRR15L, PRRC1, PRSS21, PRSS22, PRSS27, PRSS41, PRUNE1, PRXL2A, PSMA1, PSMB1, PSMD5, PSMD7, PSMG3, PTGER4, PTGR1, PTH1R, PTK6, PTMA, PTPN21, PTPN4, PTPRE, PTPRH, PTPRQ, PUM2,
PUS10, PYM1, PYROXD2, RAB11A, RAB17, RAB24, RAB26, RABAC1, RAD23B, RAD52, RAET1L, RAF1, RALA, RAP1GDS1, RARG, RASA4CP, RASAL1, RASEF, RASSF3, RBBP5, RBBP8NL, RBL2, RBM25, RBM3, RBM39,
RBM45, RBM47, RC3H2, RCAN3, RCAN3AS, RCC2, RDH13, RDH16, RDH5, RDX, RECQL, RERG, RETREG1, RFESD, RHBDD2, RHBG, RHCG, RHOBTB3, RHOD, RHOQ, RIC8B, RIN1, RIOX2, RIPK2, RMND1,
RMRP, RNASE4, RNF115, RNF145, RNF19A, RNF216, RNF223, RNF224, RNF43, RNFT2, RNU11, RNU12, RNU4ATAC, RNU6ATAC, ROCK2, ROPN1B, RPL21, RPL21P28, RPL24, RPL32, RPL34, RPL36AL, RPL37, RPPH1, RPRD2,
RPS29, RPS5, RRAS, RSBN1, RTBDN, RTN4, S100A10, S100A11, S100A2, S100A8, SACK1A, SAE1, SALL4, SCAF1, SCARNA20, SCARNA6, SCFD1, SCIN, SCMH1, SDAD1, SDR9C7, SEC22B, SELENOP, SELENOT, SEM1,
SEMA3B, SEMA3C, SEMA4B, SEMA6A, SENP1, SEPTIN12, SERINC4, SERINC5, SERPINA1, SERPINA3, SF3B4, SGK3, SGMS2, SH2D4B, SH3GLB2, SH3RF2, SH3TC2, SHC3, SHF, SHISA9, SHPK, SHTN1, SIGLEC5, SIKE1, SIX2,
SIX5, SLC11A2, SLC13A2, SLC20A1, SLC22A5, SLC25A24, SLC25A36, SLC25A45, SLC26A5, SLC27A4, SLC30A6, SLC35D1, SLC37A3, SLC39A8, SLC44A1, SLC45A4, SLC4A10, SLC51B, SLC5A11, SLC7A5, SLC7A5P2, SLC7A6, SLC9A1, SLEAR, SLITRK6,
SMARCA5, SMC4, SMG8, SMIM5, SMURF2, SNAI2, SNAPC1, SNAR-E, SNHG6, SNORA11B, SNORA17A, SNORA17B, SNORA7A, SNORD114-1, SNORD114-2, SNORD114-3, SNORD45B, SNORD63, SNRPF, SNX13, SOCS4, SPATA2, SPDL1, SPIN1, SPNS1,
SPPL2A, SPRED1, SPRED2, SPRING1, SPTBN2, SPTSSB, SRI, SRSF1, SRSF7, SSBP1, SSBP2, SSR3, SSR4P1, ST8SIA1, ST8SIA4, STARD10, STARD4, STAT6, STC1, STC2, STEAP4, STMP1, STS, STX16, STX16-NPEPL1,
STX19, STX6, STXBP1, SULF2, SULT2B1, SYBU, SYF2, SYNPO2, SYT11, SYT12, SYT8, SYTL5, TACR1, TACSTD2, TAF1B, TAFA2, TAGLN2, TANK, TARS2, TAS2R40, TASP1, TATDN1, TAX1BP1, TBC1D12, TBC1D19,
TBC1D2, TBC1D3P1-DHX40P1, TBC1D9, TBCK, TBL1X, TBP, TBX2, TBX3, TBX6, TCAF1, TCP11L1, TDRD9, TEAD4, TENT5C, TES, TESMIN, TEX44, TFAP2C, TFF1, TFPI2, TGFB2, TGFBI, TGM1, THAP5, THBS1,
THSD1P1, TIA1, TIFA, TIGD2, TIMM9, TIPARP, TIPARP-AS1, TJP1, TJP2, TM4SF4, TMBIM4, TMEM105, TMEM126B, TMEM140, TMEM168, TMEM177, TMEM18, TMEM184A, TMEM205, TMEM212, TMEM229A, TMEM245, TMEM259, TMEM267, TMEM40,
TMPRSS11F, TMPRSS13, TMPRSS4, TMSB4X, TMTC2, TNFSF15, TNK2, TNPO3, TNRC6A, TNS1, TOGARAM1, TOMM70, TOR1AIP2, TP53TG5, TPD52L1, TPI1P2, TPM3, TPRKB, TRA2B, TRAPPC6B, TRIB1, TRIL, TRIM34, TRIM37, TRIM44,
TRIM56, TRIM59, TRIQK, TRPC1, TRPS1, TSHB, TSLIG3B, TSN, TSPAN5, TTBK2, TTC14, TTC3, TTC32, TTC7A, TTF2, TTK, TUBA1A, TUFT1, TUT1, TUT7, U2SURP, UBAC2, UBAC2-AS1, UBALD1, UBC,
UBE2T, UBQLN1, UBXN7, UEVLD, UFL1, UFSP1, UGP2, UGT1A6, UGT2B15, UIMC1, UNC13D, UNK, UPK1A, UPK2, UPK3B, UQCC6, URB1, URB1-DT, USP15, USP25, USP30, USP32, USP53, USP6NL, USP8,
USPL1, UTP3, VAMP5, VCPKMT, VEGFC, VIPR1, VKORC1, VPS13B, VPS26C, VPS35L, VPS45, VPS72, VSIG10, VTRNA1-1, VTRNA1-2, VTRNA1-3, VWC2L, WASF1, WBP4, WDFY2, WDHD1, WDR31, WDR35, WDR36, WDR70,
WDR74, WFDC13, WSB2, WWP1, XG, XGY2, YEATS4, YPEL2, YWHAZ, ZBED8, ZBTB7B, ZC3H15, ZC3H6, ZC3HC1, ZCWPW1, ZDHHC17, ZEB1, ZEB1-AS1, ZFAND4, ZFPM1, ZFYVE26, ZG16, ZG16B, ZHX1, ZHX2,
ZKSCAN5, ZKSCAN8, ZMYND11, ZNF148, ZNF184, ZNF212, ZNF225, ZNF227, ZNF230, ZNF335, ZNF346, ZNF410, ZNF430, ZNF433, ZNF444, ZNF507, ZNF518A, ZNF546, ZNF562, ZNF569, ZNF570, ZNF576, ZNF669, ZNF750, ZNF76,
ZNF853, ZNF860, ZNRF1, ZSCAN31, ZSCAN9

Set: ZNF217_MCF-7_hg19_1
